Gene set: MP:0002662 abnormal cauda epididymis morphology
Species: Mus musculus
Database: Enrichr library MGI Mammalian Phenotype 2017
Set type: genes associated with a phenotype

Genes (9):
Adgrg2, Ahr, Ash1l, Baz1a, Fhl5, Lhcgr, Paip2, Slc4a2, Spata6
